glycerol kinase deficiency
Rattus norvegicus, Rat Genome Database disease ontology annotations

An inherited metabolic disorder characterized_by wide range of phenotypic variability; patients can have severe metabolic and CNS abnormalities, while others possess hyperglycerolemia and glyceroluria with no other apparent phenotype and that has material basis in mutation in the GK gene on chromosome Xp21.

Identifier: DOID:0060363
Synonyms: DEFICIENCY OF GLYCEROL KINASE; GK1 deficiency; GKD; GK deficiency; hyperglycerolemia
Parent terms: is a carbohydrate metabolic disorder
Evidence codes: ISO sequence orthology; ISS sequence or structural similarity

Genes annotated directly (1):
- Gk (glycerol kinase): ISO from OMIM; ISO from ClinVar PMID:25741868; ISO PMID:9719371; 1 more
